# Dehydroascorbic Acid

Organism: Homo sapiens
Source: Harmonizome dataset CTD Gene-Chemical Interactions
Set type: chemical
Association: gene-chemical associations by manual literature curation
Measurement: association by literature curation

A tetrahydrofuranone that has formula C6H6O6. (Chemical Entities of Biological Interest Ontology, CHEBI_17242)

Genes (9):
BCL2, SLC2A3, CYCS, IL1B, CAT, SLC2A1, CASP3, PTGS2, SOD2

Link: http://ctdbase.org/detail.go?type=chem&acc=D003683
